Organism: Homo sapiens
Source: Enrichr library Rummagene kinases
Set type: gene sets mined from supplementary tables of open-access papers
Resource: https://rummagene.com/

Genes (20):
- ADAMTS1 (ADAM metallopeptidase with thrombospondin type 1 motif 1)
- CALD1 (caldesmon 1)
- CDK1 (cyclin dependent kinase 1)
- CENPU (centromere protein U)
- COL6A2 (collagen type VI alpha 2 chain)
- H1-5 (H1.5 linker histone, cluster member)
- H2AC21 (H2A clustered histone 21)
- H2AC4 (H2A clustered histone 4)
- H2AC8 (H2A clustered histone 8)
- H2BC5 (H2B clustered histone 5)
- H3C13 (H3 clustered histone 13)
- H3C14 (H3 clustered histone 14)
- H3C15 (H3 clustered histone 15)
- MT1X (metallothionein 1X)
- MT2A (metallothionein 2A)
- NUSAP1 (nucleolar and spindle associated protein 1)
- PRC1 (protein regulator of cytokinesis 1)
- TOP2A (DNA topoisomerase II alpha)
- TPX2 (TPX2 microtubule nucleation factor)
- TYMS (thymidylate synthetase)

Gene set: PMC9088131-13073 2022 1051 MOESM2 ESM.xlsx-Dura Tumor Mono Macro PC-GO BP Nuclear Division Ex TYMS ADAMTS1 CDK1 CDK1
Study: PMC9088131
